Therapeutic Target Database, literature-reported target

Drugs by highest clinical status
Terminated: MEDI-542
Investigative: PMID19788238C66 (inhibitor); PMID23489211C20 (inhibitor)

Function: The signaling pathway downstream of the receptor is referred to as forward signaling while the signaling pathway downstream of the ephrin ligand is referred to as reverse signaling. Highly promiscuous, it has the unique property among Eph receptors to bind and to be physiologically activated by both GPI-anchored ephrin-A and transmembrane ephrin-B ligands including EFNA1 and EFNB3. Upon activation by ephrin ligands, modulates cell morphology and integrin-dependent cell adhesion through regulation of the Rac, Rap and Rho GTPases activity. Plays an important role in the development of the nervous system controlling different steps of axonal guidance including the establishment of the corticospinal projections. May also control the segregation of motor and sensory axons during neuromuscular circuit development. In addition to its role in axonal guidance plays a role in synaptic plasticity. Activated by EFNA1 phosphorylates CDK5 at 'Tyr-15' which in turn phosphorylates NGEF regulating RHOA and dendritic spine morphogenesis. In the nervous system, plays also a role in repair after injury preventing axonal regeneration and in angiogenesis playing a role in central nervous system vascular formation. Additionally, its promiscuity makes it available to participate in a variety of cell-cell signaling regulating for instance the development of the thymic epithelium. Receptor tyrosine kinase which binds membrane-bound ephrin family ligands residing on adjacent cells, leading to contact-dependent bidirectional signaling into neighboring cells.
EC number: EC 2.7.10.1
Class: Kinase
Synonyms: hEK8; Tyrosineprotein kinase receptor SEK; Tyrosineprotein kinase TYRO1; Tyrosine-protein kinase receptor SEK; Tyrosine-protein kinase TYRO1; TYRO1; SEK; Ephrin typeA receptor 4; EPHlike kinase 8; EPH-like kinase 8; EK8
Gene: EPHA4
Target: Ephrin type-A receptor 4 (EPHA4)
